HNF1B (HNF1 homeobox B)
Homo sapiens, ChEA3 tissue library, liver

Content: genes co-expressed with the factor in samples of this tissue

Co-expressed genes (300):
FGFR2, BICC1, FAM171A1, SLC4A3, FGFR3, MAPK15, DCDC2, WNK2, ITIH5, OR10Q1, KCNH3, CTNND2, CTD-2575K13.6, SLC12A2, CSPP1, SEMA6A, EPHA10, MTCL1, ANXA4, RHPN1, RP11-206P5.2, SPP1, RNF19A, GABBR1, CRMP1,
AC112229.1, C6orf141, ATP1A1, PMEPA1, B4GALNT3, SEMA5B, GOLGA7B, ARRDC2, SFRP5, MYRF, GPRIN2, TMEM63A, SNAP25, SLC4A4, DMKN, FGD6, HUNK, HIP1R, NPBWR1, TMC4, RP5-862P8.2, EVC, RBPMS, IDUA, ANO9,
CNTNAP5, NCK2, GPRC5B, PKHD1, CDH6, HEYL, ERBB3, LENG8, CLDN1, DUX4L8, APP, CLDN10, CYS1, SULT1C4, LAD1, KIFC3, DSCAML1, MAB21L2, CCDC74B, ZDHHC1, ACE, PLXNB3, SH2D3A, GALNT18, RANGAP1,
SCTR, CTSH, LLGL2, ATP11A, AQP1, SLC34A2, RAB3IP, SLC44A3, ANXA13, ANO8, DAB2IP, GCNT4, PITPNM3, SLC13A1, RGS4, EPPK1, PRELP, COMP, FAM78B, KAAG1, CCDC74A, DMRT3, RAP1GAP, PCDHB5, ESRP1,
SYT13, PTPRF, NUAK2, PLEKHB1, FGFR4, CTNND1, CXCL6, GGT6, SLC6A19, SOX9, TTYH1, RGL3, FNDC1, FRMD4A, LPAR2, ZNF618, SLFN13, ILDR1, LINGO1, KIF12, BCL9, STMN2, ZSWIM4, SGCA, STAT1,
CHST9, B4GALNT4, UNC5CL, CLDN9, DMRTC1B, KCNJ16, MAP4K3, OVOL2, GLIS3, KRT23, DDR1, RUSC2, NPEPL1, KB-1269D1.8, SOD3, AGBL3, MAGI1, IL18, CFAP221, SEC14L6, SFRP4, PSORS1C1, TPPP3, CNNM1, PODN,
BICDL2, IGFBP7, ABCC3, ENPP2, EHF, SUCNR1, PTCHD3, CFAP43, TRPV4, CARNS1, AC009014.3, RNF44, PLEKHA6, INAVA, GPC4, CCDC9B, KCNS3, PLXNA3, RP5-1187M17.10, PABPC1L, TTLL3, RP11-848G14.5, SH3YL1, DMRTC1, ARL8A,
DENND6B, FRAS1, STRA8, ITGB8, ACTA2, GRID1, ADCY5, VANGL2, OR10W1, DEFB1, RALGPS1, SLC22A15, BCL7A, LSR, TSPAN15, ARHGEF5, SACK1H, LTBP3, WWC1, NPAS2, RERG, LZTR1, SCN7A, ADAMTS19, STK32A,
OBSL1, CYTH2, RP4-809F18.1, PLPP2, PCDHGC5, ARNT2, MOB3B, ATP9A, CRHR2, PLXDC1, RBFOX1, PPDPF, U82695.9, KCNH8, HDAC7, MCOLN3, DNM1, PLEKHH2, ERICH5, PHLDB1, PAWR, PAQR5, HOOK2, SH3RF1, IGSF11,
DBNDD2, DNAI7, OR12D1, KIF13B, KLHL29, B3GALT5, PKP4, PIWIL4, KCNQ1, PLXNB2, LTBP4, FBXW4, CTAGE8, BAIAP2L1, LRIG3, CASTOR3P, AMOT, HKDC1, RHBDF1, CIMIP2C, PROM1, PCDHA11, FLG, CASR, RTN4RL1,
FNBP1L, ZNF33B, FOXJ1, TMEM72, GPR143YP, TMEM184A, HID1, MINDY4, KIFC2, AC068279.3, PIK3AP1, NECTIN2, ZMIZ2, PTP4A3, TCF7L2, GAS7, AXIN1, FAM133CP, KRTAP5-1, NINL, TMEM156, SEL1L3, OR12D2, GGTLC1, LRRC14,
AEBP1, PTHLH, JUP, PCDHB14, MYO3A, PRPF40B, GABRE, DIPK2B, SHANK2, MAPK8IP3, RP1-4G17.5, GRID2IP, EPHB3, FBN3, PLEKHG2, ALKAL2, ABLIM1, ADAMTS16, MROH1, BBS1, ADAMTS10, CNTNAP2, DSG2, PRSS16, ARHGEF16
